Set: CTCF_A549_hg19_9 (part 1 of 3)
Species: Homo sapiens
Database: Harmonizome dataset ENCODE Transcription Factor Binding Site Profiles
Set type: transcription factor binding site profile
Association: gene-transcription factor binding site profile associations by binding of transcription factor near transcription start site of gene in cell line
Measurement: transcription factor DNA-binding by ChIP-seq

Genes (8598):
SKA3 PDIA4 TAF6 KLHL8 GPATCH2 FLVCR2 SCN3B THRA TEX261 TMEM201 TLE5 GATA5 CCL1 LZTR1 UBB SEH1L EDAR USF2 LINC02870 ZNF564 MIR642B PDGFRL ZDHHC1 HEG1 NR2C1
KLHL15 PRUNE1 GAB4 FEN1 HSPB1 PSG1 PKN1 EAF1 ACOT7 PSMD13 DIS3L ELN SSR3 SACK1H FAM194C BMP4 TEN1-CDK3 IRF2BP2 PHACTR3 SETBP1 ZNF664-RFLNA CAMTA2 PSG4 ROR2 POLG2
KTN1-AS1 SNORD96A FSCN2 TIGD4 SEC24B-AS1 ZNF837 BLM XKR8 FRG1 TBL1XR1 MIR762 ZNF566 C8orf58 CGRRF1 ALG8 EPHA10 ZNF384 ADCK2 CDNF ZNF569 ZC3H7A INHBE TIMM9 GUCY1B1 TTC5
DENND1C KRABD3 NGRN MEG3 RALGAPA1 CATIP LOC283194 SH3GL3 C16orf95 MIR18A NEXN SERPINE2 PCDHGA10 DOP1A ZNF438 C12orf42 USP48 TMOD3 TUBB2A CSK CNPY4 MIR1245A CREB5 MIR196B ICOSLG
RNF39 MIR3158-1 MZT2A HOXA1 BORCS5 ZNFX1 MAFG-AS1 TMEM95 LINC00486 IL12A PPP1R21 CLIC4 PPM1F BLOC1S4 TMED7 SEC14L1 SLC30A4 RSPH3 CEACAM6 C1S DNAJC25-GNG10 LYST MS4A8 EPCIP-AS1 HMGN4
LRP4 RNU11 PCDHA8 C1RL RSF1 LOC100652770 MIR1224 TM4SF18 MYOD1 HSPB9 IGBP1 UBR7 C12orf71 LINGO1 TUBBP5 TLCD3B FSCN1 LINC00482 MIR4658 IRGQ NOM1 ZNF487 LPAR2 CBLN3 LOC100288842
COASY FBN3 MOSPD3 SCAND1 ANXA5 TP53I11 LINC00518 PIGL GLMN NTRK3 ARRDC3 SNORD116-3 PLEC ARPC5L BASP1-AS1 C6orf89 CHRNA1 STAG1 ADO HDGFL3 RELL2 FERMT1 SMYD5 AGPAT5 STXBP3
COL18A1 KRTAP5-10 PRKAB1 LINC00273 ZC4H2 PLEKHJ1 C9orf43 LOC646999 TBC1D2 GLCCI1 TFG EPS8L2 IL1RAP MGAT4B CARS1 KEL RASA1 SLC46A1 UBR5 DCAF5 RUFY2 LOC440600 RUBCNL SPOPL AGTPBP1
LOC100507140 NCKAP1 SHTN1 RAB21 ATR HCRT MRPS34 DARS2 ACSS2 DNAJC24 POFUT3 NUDT4 FAF1 APOBEC1 NUDT18 PDE5A ANG LOC283731 DTL PTGS2 LRIF1 NDST3 DUSP2 EXOC7 EMC2
ACTA2 LRIG1 SNX24 GJB4 INPPL1 PAG1 DCAF7 TBC1D10C PLEKHH1 PDCD6IP TAFA4 DNAAF1 TRPM7 CASC2 NUDT17 PRDX1 CAP1 SZRD1 CYP26A1 PDCD1 CTR9 AKR1C4 UBE2Q1 NAA20 SEPTIN7P2
VASP MEIS2 NUP37 SLC6A2 CNOT12 CCDC57 PKP2 MIR4633 OR51Q1 HIF1A KRT8P41 HYOU1 FAM227B SLC9A1 LINC02908 LRIG3 SMCO4 HIGD1C LOC150776 RAET1E LCOR SLC25A22 ZNF236 GIPR TDRD7
GADD45B EXOSC4 FAM234B LOC401463 SEPTIN10 SBK2 PAPOLA GAB1 ACBD6 SFRP4 ADRA1B RPS15A CFAP410 DRG2 TMEM39B LHB CXXC1 UNC13D PPIL1 SAXO5 CADPS2 RPS7P5 PSG10P BBS5 LOC440028
RTN4 NKTR PWWP2A LRRC46 FAS FAM241A NSG2 MIR17HG CCL27 ALG3 NFKBIL1 ZSCAN25 MIPEP HASPIN MAP3K5 COL19A1 TMEM120B BPTF NPPB DRC2 TMEM243 ETFDH HELLS PAQR4 RHOT2
TCN1 TANC1 COX15 FAS-AS1 NUDT16L1 TMEM165 SETD7 DDX20 RAB4B WDR44 RAB8A SLC14A2 PGLYRP2 SLC25A30 PPP1CA DYSF MRGPRF ANXA2 CELF5 CNNM1 FAM220A LINC02913 PABPC1L TTC27 SEMA5B
EGR2 IL36R CT45A6 LZTS3 ADSL RMND1 PGM2 ZNF543 CCZ1 TNR ALX1 GDPD3 NPY2R NEDD4L ARMH1 SPDL1 SNORA52 SLC25A17 SNAR-H MIR124-3 LEMD1 MADD PTPN11 MIR4677 FAM117A
PENK MIR760 RNPEP NDUFA7 INCENP PAM16 LOC100192426 CDC42EP2 CORIN OGFR TMEM105 ACAP3 LTBR ZBTB7B MIR143 CCS EPHX2 MAN2A2 DYNC2LI1 TCAP RPL7 GFOD1 INPP1 SELENOS PYGB
TMEM18 SETD3 MCL1 LINC02875 PTPRS ZYX SLC25A46 UBE2N ATP6V0D1 XXYLT1 ARF4 SREBF1 FKBP8 VSNL1 BBS9 EGFEM1P GUSBP4 TNNI2 OCA2 CREBZF CHGB CCDC69 NOD1 GPN3 COPZ2
MT1DP FBXO3 ZFP91-CNTF THSD1P1 LOC440117 LAP3 VPS13B TMEM109 PCDHGB1 OS9 MRPL1 TCN2 CIMIP2C CHCHD5 NDUFAF4 SYMPK OR8S1 CDH22 MAP1LC3B RBM22 CTIF BCR PPARG ZNF70 FBLIM1
OPN5 NFS1 SVIL CEMIP SMARCD1 CNOT3 ANKRD6 CCDC92 MREG PTPRJ GUCY2EP SNAPC1 ARMC10 LGI3 ARPC4 RAB39B EAPP ZNF260 BICRAL CREB3 RPGR NECTIN2 LOC653486 CLPB SNHG11
TEN1 PRDM5 NDRG4 FSTL3 ASB1 MIR4804 TRIP6 NDUFA5 ATRAID TBR1 CXorf58 ADGRG2 TBC1D2B CLDN23 DDIT4 PRKCZ GALNT12 MX2 MSN DNAJC1 ARHGAP21 SDK2 SNORD33 ARIH2 SNORD1C
FBXO11 MIR770 USP4 ZNF607 HSF2 XTBD1 ZBTB4 MGST3 MIR942 PCDH18 HLA-DRB6 MIR3925 FMNL2 TENT5A GPC6 PCNA-AS1 MIR148B KDM1B SNORD34 C4orf46 STEAP1 C19orf12 ZNF778 ZDHHC7 ATP6V0A1
DNER SNAR-F TBC1D31 DENND5B TFE3 SEC13 KCNH1 HADHB ATP2B4 HAUS5 YTHDC2 COL20A1 DCAF12 GALK1 RAB3C MIR101-1 COL5A1 TVP23B RAD54L CST4 EIF4EBP1 ADGRA3 TCOF1 FAM161A SPRED1
SMAGP MIR4488 LOC645513 ZNF281 ISG20L2 NBR1 ZXDC UIMC1 INSM1 OSBPL10 NRARP FKBP4 TMEM120A PROS1 SOCS5 MST1 HECW2 MIR1281 THRAP3 LSMEM1 LIPM USO1 HSPA2 STK38L PEBP1
MARCKSL1 FOXO1 TTC13 SPI1 VPS36 DPH1 RWDD4 LOC284395 KIF20A ADK GDPD2 ACSM1 WDR45 UBE2T SPRYD7 CERKL CDC34 ZNF92 SSX5 GSTZ1 ATG13 EGLN2 OR7E91P CCAR1 TSPAN5
GOT1 NRN1 RNF150 MEX3B IER2 BHLHE41 UBALD1 TMEM221 FST ADCK5 SNX1 C9orf78 BANK1 EPHA4 SMARCC2 MAPK7 ACOT11 INSL6 MYL6 GIMAP1 TBC1D14 SCARNA20 DEPDC1B NXNL2 WFDC10A
GPR37 CLTC PPP1R14A PCDHB2 BHLHE40 FLJ21408 RPP25 MAP1B EIF3E PPP2R2A KLHDC2 MIR4514 BAIAP2L1 OXTR MIR4439 GNPDA1 ZNF341 NCDN FER RPL12 IGF2BP1 A2ML1 MSL3 ADNP GRIN2D
TMEM223 IRS4 POP1 CFAP90 PON3 SLC1A5 RYR2 RNF135 RPSA NUDT21 RAB33B ECEL1P2 RAD51C DAPK2 BLOC1S3 ZRANB2 FAM149B1 DNAJC27-AS1 GUK1 TMEM200C HSD17B14 PRSS30P HACE1 RABAC1 CBL
PIGP KTN1 GAPVD1 NIT1 CASTOR3P PAX6-AS1 LOC100129520 SIGLECL1 NUP210 NUDT7 KLHL30 FGF14-IT1 PAGE4 MATN2 MTF2 CD274 PEAR1 CEP55 DAPK1 PCGF2 NKAP ATP8B2 GP2 SAPCD2 TGFB1
FBXO6 PRKCI YTHDF1 CNOT9 TM2D2 CLDND2 TSKS CNNM3 ARHGAP5 CACNA2D1 MAGED1 PTGES3 FAM76A PARP6 BCL11A CD6 SLC6A8 SGF29 ZNF565 VSIR MATR3 RPS21 KCNK13 PTMA MAP2
HMOX2 MSL1 SCAMP1 GTF2A1 STPG2 HHAT CORO2A MIR1-1HG AJAP1 ARMCX5-GPRASP2 STAT1 DEMA1 PADI6 NOP14 TAF10 B9D1 PSG6 AHCY SQOR MIR202 PRR14 SNORD89 ANKMY2 CTNND1 CASTOR1
ZNF385A NENF MIR3153 COBLL1 ZNF799 PCTP DGCR5 MIR210 SAMD4A STK32B MGAT2 EPHB1 ADIPOR1 MYOM3 CFAP97D1 METTL21A PREP KIZ CDH15 PLEKHA7 LOC100132356 MYBBP1A NLRP8 KPNA6 ANGPTL4
VN1R2 EPPIN-WFDC6 AASDHPPT TSHR KCNA7 ZDHHC17 WNT4 TAF1C RAI1 CA5B MZB1 BLOC1S5 EXOC5 MDC1 FEM1A GLRX DGKE C5orf63 MRGPRX4 SEPHS2 POU2AF3 LANCL3 ZNF502 SIRT5 PPIL3
ITPR3 DCLK2 DOCK5 UBE2O NSG1 MESP1 SLC35A3 P4HA3 TADA3 GOLM2 LINC03103 DDAH2 CTSC AQP7 TMEM68 CDC42BPB NIFK FAM215A NAGS CDRT15P3 DUSP23 CEBPB CMTM3 SPIRE1 KIF14
PYY2 ANKS6 CRABP2 CCL20 GFRA2 PCDHGC3 IAH1 CUEDC1 IL27 TLR1 SLC23A3 SLC20A2 SERP1 C8orf82 SGSH ST6GALNAC4 HOXA10 CSAD KRTAP5-5 H19 PCDH15 NGFR RTN3 VAV1 C2CD4B
LYRM9 APLN CAPN7 SLC50A1 RHBDD2 ISOC2 SMIM12 ITPKC VEZT MIR4801 TLE1 MIR25 PTBP1 AGPS IFT172 RALBP1 MXD1 FOSL1 PIGU PSD3 LSR RAB34 TP53BP1 STOML1 PPP6C
CPLX1 ZNF503-AS2 DGKA MARVELD1 SS18L1 FSD1L LOC90784 PRADC1 EYA4 GET4 RASSF5 NEU1 GATA6 LOC728392 ATXN7L1 CASK MOB3B ANAPC1 PRMT5 NFX1 PAQR5 RALB BTF3 C7orf57 KAT5
SLC18A1 ARHGAP24 CALM1 RERG HDAC7 TUBGCP6 AMD1 MTFP1 HNRNPK BACC1 WDR38 POLI GGCX CHDH HMGXB3 RCCD1 DNAJC4 SLC9B2 TRPT1 ASPHD1 CAMLG TMX1 ANKRD50 HAPSTR1 CD80
AGAP2 PCDHGA8 TRPC3 MAML2 CHAC2 FAF2 HDHD5 OTOF DPY19L1 DHDH SNX14 TBX3 FSBP KIF1B MCCC2 ADGRG6 ALPK3 TPMT CRIM1 MRPS2 LOC100630923 MRPL19 SNORA71D COX8A KIF21B
C3orf49 CMAHP TENM4 TMEM86A NPR3 NEURL1B USP1 ZNF582 ZNF184 QPCT COX11 THSD7A CLDN1 NPAS1 EHD1 IDO1 SSU72 CEBPA PRKCSH SYT12 PDE3B ADAMTS9-AS2 ADSS2 ZNF45 MAP3K15
RASGEF1B TMEM70 HOXB6 ZCCHC18 TADA1 PPIL4 PSMC1 DPY19L4 ZNF346 RAB43 TSGA10 CCDC88C PYCR3 ZNF687 MCM3AP-AS1 HPCA GNL2 HAS3 PYDC1 ASS1 MOB1A LINC00226 RBM19 ANO8 ZBTB21
SUPT7L FMC1 RALGAPA2 PRTG HES3 LYPD1 NQO2 NME3 EML3 CNPPD1 PGAP2 ERLIN2 OBSL1 MIR548W PRKCB ANTKMT WDR19 CRYZ PDE4A SOX9 TEC INSYN2A RO60 LOC646214 RLF
PDIA5 CCDC47 CNTROB C21orf58 DAPK3 MIR3655 SCUBE2 SMPDL3B AXIN1 MRPL58 BCL2L12 KRCC1 TBCC FAM89B LOC286190 ZNF335 LRRC10B DYNC2I1 BUB1 PCDHA1 MLNR ZNF202 DDX18 NUGGC CRISPLD1
ZNF573 MIR181C NLGN3 NUDT8 DHRS4-AS1 SGK2 THOC5 EXT2 DEPDC1 GOLGA4 PDIA6 HNRNPH2 MAP2K7 SPRYD3 ATXN7L3 MIR940 TSC22D1 ADRM1 CTDSPL2 H4C3 TMSB4Y FOXQ1 TRIM38 TDRD5 NOTUM
GNB5 ZNF594 ABHD5 CA13 ROBO1 TACR1 CARD8-AS1 SIX1 CATSPER4 ZNF142 KIAA1549L NES MS4A15 NIPSNAP2 LMTK2 PSMG4 FMN2 TP53BP2 TLX3 D2HGDH ZNF780B NDUFAF8 APOA5 ETV6 ALMS1
AGMAT TADA2A CRY1 GZF1 ID2 EP300 MID1IP1 RBM18 TICAM1 DPYD GHITM LONRF2 RAX IL17RB FTCDNL1 GDF1 NMU NAE1 ADAMTS3 NUDT3 RNU4ATAC LOC100130417 PRKCQ TRIB1 C6orf141
ITPR2 CWC27 GJD3 RTCB KLLN ECE2 SFMBT2 FOXA2 UBQLN4 XRCC5 CRBN CHD4 TESC TH CRIPT SLC7A7 NCR2 GIN1 SEC22A TRIM56 TMEM145 SCNN1G PPP1R14D DNAJC9 COL26A1
NDUFS7 SPECC1 DCTN3 FBRS POP7 ADPRM ANXA2P2 SCARNA16 CDC50B NT5DC1 GRAMD1C SFSWAP NPHP3-ACAD11 SENP3-EIF4A1 SIRPD GSPT1 CDV3 ELOVL2 ZNF771 TNFAIP3 C12orf57 DLX1 MIR3064 SNX21 TIMP2
CALR ATP6V1A TIGD7 BTBD10 APOA1 RBCK1 PAX9 SYN3 CAB39 FANCD2 CD300LB VSTM2B MICAL3 CSRP2 EIF5 ENPP1 CNOT11 SIX5 ATP8B3 FLVCR1 PANK2 RGMA HES4 ZNF497 GTF2I
BATF2 BOLA3-DT DCTN6 TIPARP LRRC27 KCNJ12 SEMA6A PINK1 PSD4 MITD1 SPAG8 BCLAF1 GMPPA TMEM200B POGLUT1 TTC39B GCA RND2 RPLP0 TTC7A LOC100128531 RILPL1 FBXL14 CENPO SLC39A14
NTN4 TSPYL6 FLJ44511 SNORD126 PIP5KL1 EGFLAM JSRP1 INPP5D IRX5 ELOVL7 PCDHB8 LOC100131655 IZUMO4 MKI67 MIR1252 VTRNA1-1 CRTC3 GDF11 FGF1 BFSP1 LRRC41 ARFRP1 CNTFR MFF CXorf66
NPHS1 AKTIP GSAP IFIH1 FAM66D NPM1 SLC38A2 CCT7 TOPBP1 TOM1L1 COL5A2 AFAP1L2 PPP3R2 MAU2 ERVK13-1 IRAK2 NUP210P1 HAS2 RHOG TEX264 PRNT ADRA1D SLC25A29 ZNF576 TNFRSF14
ZNF700 TSNARE1 SERPINB9 FAM78A ANKRD18A DDX3X LDHB MIR4724 RPL10A CCDC6 SKOR1 EHD2 PHOSPHO2 TRAPPC14 NIPSNAP3B ETNK1 GPAT4 ZNF282 OAZ3 TBX20 ASB12 LOC100505658 SMYD3 PRMT3 PACC1
TMEM42 SLC6A9 TSLIG3C KCTD12 GPS2 DTX2 PROKR1 RASGRP1 ANP32E ACSL3 MYOG HOMER3 BCAP29 DAAM2 BTBD1 IMP3 SNX5 TONSL LPA ADAMTS9 APLF TSR2 ACOT4 PHF19 SPAG9
FFAR3 SCO2 PSD ANKMY1 CUTA TOMM20L CHUK EEF2K CCL16 MARCHF5 TMEM116 LOC100630918 PLD2 SNRPD1 PLXNA4 GMFB KNL1 IL36B CTSB MIR3936HG BICDL1 RORA AGMO MC5R RAB26
SNORA37 SLC35C1 RNASE4 FAM20A SORCS3 TP53I3 NAIF1 SLC28A2 LAMA5 RP9 SPATA6L C1orf141 ESCO1 RABIF RCVRN POU4F1 SLC2A13 BOD1 UNK EDEM1 ZC2HC1A GP1BB ATOX1 ZDHHC6 UPK2
MIR449C POLR3G SRXN1 LINC03040 MTHFSD CCNDBP1 OSMR ARL3 TMEM258 MIR320A FIMP1 KATNA1 NAV2-AS4 GOLPH3 SLC4A8 PIGV IKBKB ZNF765 NXPH1 HADHA CDC50CP DIPK2A MYCNOS DELE1 PYM1
TYW3 MIR34C TEX55 PHF7 MIR92B TRIOBP RGS3 APOO SDR39U1 TRAM1 ABHD15 KYNU ADAP2 RBM17 ZNF696 SUMF2 PDCL3 PRKCH MRPS12 COL4A1 ZFP64 ERCC6L2-AS1 ZMYND10 SKI STK4
PRECSIT MKNK2 PARM1 TMEM64 LRSAM1 ARL15 SYT17 ATP5F1E MIR330 HEXB ATXN3 QSER1 ZNF767P TBC1D21 RETREG3 SLC7A6 ZNF117 CCDC90B SLCO4C1 DGAT1 SAMD5 SLC38A10 EPB41L4A-AS1 H3P6 ZNF830
SUPT16H PSMA4 RPL18 ATP9A PRKY TIMM22 TNFRSF10B GADD45G CYTH3 SH3BP5L PLXNA2 VEGFA IFFO1 C2orf66 ADAMTS8 ULK2 HMOX1 GUSBP2 BOD1L1 SPATA2 SPTLC3 GBE1 MARCKS ERH EIF3G
UVRAG SNORD50B NICN1 SLC37A4 ALKBH4 TXNL4B CRIP3 JAG1 SNORD24 LEKR1 SLC30A6 LMBRD1 AKT2 HLCS MINDY1 POLR2L LINC01551 ZNF664 FAM225A DCAF17 NRCAM MMP11 ATP6V0B MIR4784 LOC339568
SCAF1 BCRP2 LOC93622 ATP2A2 OR4N5 FAM222A FAM66B PPY GCLM CHRND HCG11 TGFBR2 SLC39A1 GATAD2B PLPP3 TARS3 RIN2 ARID5B NFE2 PCDHGA1 SENP3 RGMB MIR1180 PRMT1 AP4E1
DHODH CACNA1S MBD6 MRPL52 SCMH1 EMILIN3 LINC00235 DDX55 NUSAP1 ERBIN UBE2E1 SMARCA1 PMM2 SNTB2 ZNF597 COMMD7 TTC3 NPY APOL5 NRBP1 COA5 MPLKIP ALX4 SNAPC4 RHOC
MEGF11 MNS1 KNOP1 CENPF FBXO17 PLEKHG4B AP3S1 LRCH4 ELMO3 ZNF225 RNU5D-1 ARHGEF1 ZNF280B DYNLT2 MFN2 RGS4 NEUROG1 IRAK1BP1 ARL2-SNX15 OR4S1 CCDC40 CAAP1 ANXA6 SDC2 TMEM185A
NHSL1-AS1 MMGT1 CTXN1 C9orf50 LAMTOR1 STRADB ABCC4 GPR35 SLC30A3 CERS6 DCTD SSH2 DGAT2 TENT5D ZFX TBCB PNISR COXFA4L3 MAML1 MTOR POU2F2 NEMF SOAT1 NR5A1 RAD51D
DNASE1L3 LINC01588 BDNF LOC401052 IFT38 STOML2 SNORD8 PRPF31 KIRREL3-AS3 ENTPD7 PSENEN MED17 MEIS1 C17orf58 RCOR3 FFAR1 POLR3H EOGT SCG2 EPPIN ZNF133 ELAVL4 TRAF1 SLC13A2 RTL10
COX16 PLD5 KCNJ2 DMAC2 ADAMTSL4 SPOCK1 EGR4 MAGEL2 MYEOV H4C13 HCN3 CCZ1B PSTK FZD7 NEXMIF EFCAB13 ZNF589 ALDH1L2 CPSF7 DAZAP1 RPL38 NAP1L1 GRB2 TMCO6 CES4A
RAB5A TTC22 SNAR-G2 SNAR-D TNNT2 CCDC144A RAPGEF3 HCG4 NRGN ABHD8 MTF1 GDNF GRN CFAP73 UBASH3B PRKCD SNX17 PIGB DLL3 ANKRD18DP EP400 MYLIP PCSK7 B3GALNT2 PHYHIP
ASCL2 TOP1P1 ATP5MC2 PARL SKIC3 GLDN CFAP52 C11orf24 SPSB3 SRSF2 AARS2 RGPD5 ENOSF1 RGS10 RASD2 MLLT1 NEK5 DPAGT1 CYSTM1 DUSP1 FRK KATNB1 EIF4EBP3 RASGRP2 RAB11A
RASEF PANK3 GLIPR1L1 BGN GALNT2 NXF1 RPS29 TRA2A MIR3615 MIR3909 MRPS16 SLC67A1-AS SELENOT ELOVL1 BRMS1 DPH3 ACACA EPB41L4B MAZ GLE1 TLE3 AP1S2 HSP90AA1 ADAMTSL5 MTIF3
ENC1 ZNF140 CCDC43 ISY1-RAB43 TRIM5 TYSND1 ARHGAP5-AS1 HHIPL1 RASGEF1C ZFP3 ABCD2 ZNF786 TMEM50A ZNF768 TMED1 MIR3128 CCDC88B ANXA2R JPH1 SLC26A2 THADA MIR1245B PCDHB10 ASGR1 OPA3
AIRIM LRFN3 RRAD MAP2K1 PNO1 PIERCE1 TAF12 LPCAT3 ETFRF1 ATXN1L CDHR2 MIR449B ALS2CL SERINC3 PROX1 VCF2 MAPKBP1 PBLD CNOT4 SHISA4 PPTC7 AP5S1 SLC35A5 CENPS KIRREL1
ABCB8 ICA1L TGFA SENP7 AAGAB TIMM8B PRELID2 BCORP1 PGLS HS3ST1 KITLG ANKRD42 ITPKB RIT1 CXCL12 SEC61A2 LMNTD2 HARBI1 FKBP1A-SDCBP2 UPF1 TARBP2 SLC31A2 FGD6 TVP23A ERLEC1
ANKRD44 SAMHD1 HEXD SPDEF VPS54 TP53 CEACAM5 HOXB8 SNRK POGK AGFG1 CSHL1 GAD1 TEF UTP3 CPLANE1 PTP4A1 CFAP69 MRPL10 NECAB2 PDXK CSRP1 TMX4 CLUHP3 PALM3
SCAF8 HDAC5 STYX TRIB3 MIR4522 EPHX1 STRA13 LINC02389 ATP5MC3 BTG4 LOC256880 HMMR ESPL1 DPP7 RELA KCTD2 GLCE LOC339593 C6orf52 BNIP3L HEATR3 ADAMTS15 LTBP4 ZC3H10 ACTG1
TRIM11 SLC22A8 RBM48 FARP1 NUDT15 UQCR11 FDPS SEMA3E PPP6R2 MAGEB6 ABCD1 UNC5B TRMO NOB1 GGNBP1 AJM1 ZWINT SH2B3 DHX9 PTMS RANBP10 E2F1 SPEN PIH1D1 CIMIP6
MTUS1 NFE2L1 CCDC73 SDHAF4 TAF7 ZNF747 CBY3 AGBL3 BAX MED21 RBFA PLK3 COQ10B IGFBP5 CCDC127 MIR3652 RIMS1 FGFBP3 SNX9 LOC644838 SORCS2 RAB9A ASCC2 PLCB2 GFI1
SPHK1 NDRG1 SLIT3 ELP5 MIR1538 ZNF212 DCUN1D3 FRAT1 DDX11 INSYN2B SRPX NAPA LRRFIP2 MALL CLDN2 MIR1322 IGF2BP3 ZNF839 HM13 INGX FNDC3A PPA2 RSRP1 CRK MED31
TRPM5 EIF4E2 CD81 H2BC9 LOC284950 CCDC150 MIR142 RB1 NIPAL1 LONRF3 IKBIP CORO7-PAM16 DACT3 RAP1B ZSWIM4 RPRML AGAP1 CACNG7 DEF8 CDC37L1 RAB12 DUSP14 ZEB2 MATCAP2 TMEFF1
SUGT1P3 MED27 CCNF ARV1 TNFRSF12A FRG1BP SBDS R3HCC1L TBC1D25 S100A1 MAGEE2 RPIA GLA ABI2 CHMP4C PRSS22 MIR4695 TIPARP-AS1 PDGFC RRM2 GSE1 FERMT3 RIOK1 ANKIB1 AMOTL1
KIF1A NOL4L IQCK PPP2CA MAFA ZNF20 SGPP1 HINT3 MTHFR TAX1BP1 FDXACB1 DLX3 TNPO3 WFDC6 ABTB3 FUT2BP PJA2 PIGA LOC283299 ARHGAP4 MGC12916 HSD11B2 ARHGAP42 RPL26 ASB13
PAN3-AS1 SLC35F3 TMX2 CCDC93 HMX2 SLC26A5 ARL8B AADAT ZNF777 RSKR UBAP2 ALG12 UBE2D2 H2BC5 MIR1324 DCTPP1 MIR3913-2 TFR2 TPH2 UCHL3 ADAMTS14 ITGA8 SIDT1 PLOD3 MRPS31
NBPF7P NDE1 P4HA1 TIGD6 PRDX3 NOL3 SIGIRR PPIA HIVEP3 ATL1 EXOC2 NXPE3 EI24 STRADA LOC100505549 NDUFV1 EFNA4 TBC1D22B AGAP11 ACTR3 MIR4674 FAM50B RAD51L3-RFFL RBBP6 RDH14
ROM1 ZNF592 EID2 MRPL53 TEDDM1 MRM3 XPO1 LIMK2 LBX2 MAP4K5 NUCB1 EEF1A1 SLC43A2 NME4 GFPT1 AKAP1 VSIG10L F2R ZNF570 MIR759 MTERF1 ZNF268 WNT2B RETREG1 PPP1R15A
LCN15 SARS2 ZHX1 BTG2 BDNF-AS RBMS3 ROCK2 MIR3194 MAPRE1 WNT9A ENO1 PRC1 CDON PRCD PIP4P2 CEBPG THUMPD1 ZNF417 IFNL2 KHDRBS3 HEATR5A GPRC5B LMCD1 IDUA CDRT7
FASTKD4 IL17RC GSN TMEM150A SURF4 ZMYND19 LRCH1 CIART ABCA15P DECR1 PMVK UACA CDC42EP4 EARS2 SNRNP35 EXOC8 SUOX PTP4A2 TMEM255A ANAPC5 MIR365A VCF1 GPRC5A SGSM3 ITLN2
SPINK2 NUB1 PLS1 GPR149 VIRMA GALNT4 MED13 CITED2 PRRX1 CNNM4 PKHD1 CLXN VWA5B2 MTNAP1 METTL25 C2CD4A FAM201A RABGGTA C2CD5 MED13L PRELID1 ARG2 ANKLE1 SLC25A18 NUP107
QDPR LANCL2 DDX49 FIG4 FOSB YPEL2 TMEM167B MTFMT SUSD2 CYP2R1 XPO5 SEL1L3 MRPS5 SLC1A4 HOXA10-HOXA9 NPAS2 BPIFA2 PCK2 PYCARD EIF3J RILPL2 GABRE DYNLT4 COMTD1 DCPH1
NDUFB11 SOCS3 PTPRE DDRGK1 IGF1 BARD1 TPGS1 HIRIP3 ARSK SYNE2 MAGI3 DMXL2 MIR193A MFSD12 TELO2 ZNF638 PICK1 LRWD1 DCUN1D4 RAD17 GJC3 SKP1 BRI3BP XKR4 ZCWPW1
TRIM8 LURAP1L TRIM16 RBM12 MAPK8IP3 TRAK2 TM4SF20 ISY1 RAB1B ZNF181 MIR642A AATF TNNT3 WDR87 MIR4521 SSBP3 SLC66A3 MYH16 OR2T1 NUDT22 HSP90B1 MORC2 SNX33 SND1 OSTF1
FLJ13224 ZNF668 SNORD36A HCAR1 FAM171A2 TBX18 PDE9A METTL8 LIMS1 HYAL2 APBB2 BBOX1 RHOD TIGD3 KCNH3 C10orf120 CHN1 ABR LGI4 LOC339807 UCN2 SLC12A2 GATA3 HAPLN2 STYXL1
LOC285847 USP38 ECD NRN1L CPEB2 ZNF783 BEND3 CATSPERD PCDHGA7 DVL1 PGGT1B SPATS2 CIDECP1 RNF216P1 RASA4CP WWC2 HERC5 YLPM1 RORC SLFN11 LRP1 MACIR RAB3IP RGS2 HIC1
SPATA17 SLC25A44 BNIP3 ITPR1 UTP14C CTHRC1 CCDC159 GRIK4 FBXO34 IWS1 PEX26 BCL2L2 METTL3 TMEM97 XPR1 SGCE CAGE1 ARHGAP19 TWIST1 STAMBP FKBP11 SEMA6B ARMCX6 RABEPK LTBP1
CHCHD6 FAM66C DNLZ TXNDC11 TRIO FYN KIAA0040 CEACAM3 PAX2 ANAPC10 LRIG2 HEXIM2 ESRP2 RUBCN RRP9 PTEN CGNL1 NAA38 TRAPPC5 ERAP1 NAXD AMZ1 LOC389765 SEC11A RSAD1
AQP11 LMO1 STC2 CNOT7 METAP1D KLHL22 PDS5B MIR1915 DLK2 TBCE UBE2Q2P1 FREM2 PTPN9 DCAF10 SAXO2 MPPED2 BRAT1 MIR548K LOC648691 GNAS-AS1 HSD3B7 CUTC CCDC85A CYP3A7 FUBP1
LXN POU6F1 SERPINB1 ACOT1 DZANK1 JADE3 PRPF6 VPS11 PFKP TRIM7 COX8C ZFTA C11orf71 CEP83 ZNHIT2 TSPAN33 FAM221A HSBP1L1 RAB31 VDAC1 TTLL4 IRX4 SDHAP3 MIR4515 TMEM217
BLTP2 CDKN2C TLR3 MBD2 CSGALNACT2 ZSCAN32 MLF2 CCDC39 FAM167A PPP1R16A CEP120 DHFR POLR2J3 FAM204A LOC389247 TLR6 ASB3 ELF3 CRYM ITGA4 SLC4A9 ASB9P1 THAP3 NPY4R TJP1
ATG16L2 PAK1 TDP1 ZNF740 CNOT8 LOC730101 PPP2CB ANTXR1 SLC9A4 VPS35 SPOUT1 XPO7 SLC4A1 SPINT2 GLRA2 STEAP1B METTL23 FYB2 TRRAP SH2D4A IDH1 TMEM170A ADAM19 NPC2 HACL1
CCDC63 KMT2E LAMC1 LOC154761 ZNF552 MIR100HG CCDC18 RADIL ATOH7 N4BP3 WDR5B ELP1 GALNT18 LINC02210 CTF1 MIR1182 TRMT11 EIF1 ACCS KLHL11 EIF2AK3 DIRAS2 VAX2 RASGRF1 SNW1
UBC MCFD2 CD58 CMPK2 LOC253044 KCTD3 SPTLC2 UGP2 NDUFB6 LRFN2 WDR18 PYROXD1 SYT7 MIR663B B3GNT7 C1QL1 CDC42SE1 SPATA24 PCF11 FXYD3 IDS SGMS1 CDH4 BRWD1-AS1 FBXL15
PPP2R5E RPS4X MCU PCDHGB6 STXBP4 ABHD14B PAN3 EPHA6 CMTM4 LOC729970 ZNF280A ZXDB MRPL42 BABAM2 NTRK1 RNASEH2C PSORS1C2 HOXB5 ABITRAM HNF1B ACTRT3 FCRL6 PRR13 PNPLA7 POLR2B
ZNF541 PEX7 AP3M1 ZNF674 GRM8 PHLPP1 MPHOSPH10 ACP6 GPR3 ABTB2 RPS6KA1 KIF5A PCNX1 MED9 ULBP3 ZNF251 USP51 ZBTB42 RALY CHPF2 KREMEN2 SELENOM SACM1L ZNF808 ARL2BP
TEDC1 TGFBI CXADR TLCD1 PDCD11 SKIC8 USPL1 ISCA2 FXR2 TPI1 TSSK6 DCC SETD1A SFT2D3 BMPR1A ATF5 KMT5B PTGR1 POLR1B HSPA13 NCAM2 UQCRC1 RND1 SNRPE CCDC102A
AMMECR1L RNF41 ELMO1 FAM171A1 CLDN4 CD8A GOLGA7B CABP7 SLC38A5 DUSP7 SLC2A8 PCBP1-AS1 SLITRK5 NKX2-2 RFK SLC13A5 HSD17B10 PRR7 TCAF1 ZMYM6 EVPL NPC1L1 UBOX5 APBA1 H2AZ2
SEMA4B HNRNPLL SLC9A3-OT1 TMEM266 KDELR3 NR2E1 CREB1 ADRA2B ZNF544 ELL ZNF548 BFAR MSH6 ERI2 CHST15 DOK2 ABCB10 DFFB PPT1 PPL CILP AHSA1 HRK H3-3B LENG9
TRIR IARS1 CNN3 ZFAT PLCB3 ABHD6 FBXO48 LPGAT1 ESYT1 CCDC87 ZBTB17 VPS26A MIR4687 UBAP1 GATAD2A MKX ADCY4 TBX21 MLH3 CDK5 KCNJ11 PCDHGB7 EEA1 IPO7 ZNF252P
RAB13 TPX2 SPX FADS3 BCL2L11 UBAC1 GTPBP3 UGT1A5 LRP5L ZSCAN2 BPNT1 CCNT2 ZFYVE16 RPS5 PRKRA PPIH SOS1 LENG8 MAP6 SERINC4 FAR1 HCCS FRAS1 OR13H1 OGFRL1
SLC7A2 MIR22 BANF1 MIF4GD GRWD1 C2orf72 URM1 NAAA NBR2 GALM ALDH1A2 FBXL8 TIMM13 NPAP1 NAT2 H4C9 PDE3A RAD21-AS1 TAF9B ZNF367 IFT80 TRIP4 DICER1-AS1 TCTN1 RPS19BP1
ARID2 KLHL35 MROH8 FAM120AOS ELP3 DDN LINC01011 OPN3 MACROH2A2 TTC32 CHRM1 TUG1 PDCD2L WSCD2 ADAMTS16 GGNBP2 PDZD9 DIPK1A LIPC LOC283335 LRRC1 MAD2L1 C14orf93 SLC46A3 FXYD7
C12orf56 TBC1D9B WFDC2 PLCD3 HOTTIP RRP8 CHMP4A NHSL3 ADAM17 COMMD6 RND3 SELENOV RHBDL2 AVPR1B LOC730102 LIN9 JAK2 MIR1181 SMPD4 RBM8A MXD3 MYO15B DNAJC11 APEX1 ELAPOR1
STX11 GAMT SOX13 ZRANB3 ATP6V0E2 DLX2 RAP2C BCL6B MYH14 CAPN10 MIR3651 RILP ZFAND5 SP1 PLPP6 DDX23 PPP1R16B CPNE4 GLOD4 VANGL1 GH1 LPIN1 B4GALNT1 RMI1 FANCA
MAGEH1 TMEM121B SETDB2 RWDD1 S100A4 TSNAXIP1 LOC643542 PABPC4 STAG2 NEURL2 SFTPA2 SLC25A45 SFXN5 SNORD4A TAFA5 PTPRF CTNNA3 L3HYPDH UBE2R2 TRAF6 MIR4666A NIPBL C1orf56 BICRA ITGA2
MESP2 C1RL-AS1 SMPDL3A ASRGL1 CHD1L TULP3 SH3GLB1 FRS3 TNFRSF11A TMEM167A ZDHHC18 TXNDC16 LOC100507194 TNFRSF25 KLHL7 INPP4B TMEM60 RAI14 KCNV1 JRK CELF1 PHOSPHO2-KLHL23 CXCL2 SNAR-C4 NABP2
KPNA5 DNAAF10 MIR4734 PTH2R LOC93432 SMC1A RCAN2 RAB11FIP5 SHC4 H3-3A ZMIZ1 VLDLR NKX3-1 KCNN4 OSER1 AFTPH QSOX1 NAA40 ABCC10 CYP1B1 NFE2L2 ANKRD19P NELFA OLFML2A SHMT2
FBXO41 CDCA5 FBXO32 LOC100128076 JUND ACVR2B HNRNPU HOXC10 IRAG1 NTSR1 ZNF584 TBC1D4 NNAT SLC52A3 LCN12 PUM2 MIRLET7I ZNF521 MIR369 CPLANE2 LNX2 PRDM8 NPC1 SRRT CPLX3
VPS33A USP22 RNF122 RTN4R TTBK2 SAT1 FNIP1 ZGPAT NFKB2 TUBA1A NPFF RAVER1 CYP27B1 TLN2 NUP98 NDUFS4 SPEF1 PEBP4 KDM7A DSEL ZNF143 YME1L1 ZNF22 CNTNAP1 ALDH6A1
LOC100128993 SLC61A1 TLL2 C17orf100 F10 CSDE1 CCDC148 RPL32 ADAM23 RPL23A GSTM3 LIN37 RBM34 SLC17A5 HSPA4L ACADVL HOXB2 PDGFD MIR4443 MRPL36 TNFRSF13C POC1B-GALNT4 ATP7A INO80E MRPL12
